Organism: Homo sapiens
Source: Enrichr library Rummagene signatures
Set type: gene sets mined from supplementary tables of open-access papers
Resource: https://rummagene.com/

Labelled down (10):
YES1 PIMREG PHB1 PAN3 ICA1 CYBA PPP1CC LRRC17 DMKN SLC7A1

Gene list: PMC3145766-pone.0022856.s007.xlsx-Down-reg-overrep-bp-BINGO-Unnamed 72
Study: PMC3145766
